# monilethrix 1

Organism: Mus musculus
Source: Alliance of Genome Resources disease annotations
Evidence codes: IEA electronic annotation

A hair disease that is characterized by beading of the hair shaft caused by periodic constrictions and that has material basis in heterozygous mutation in the hair cortex keratin gene KRT86 on chromosome 12q13.

Associated genes (2):
- Krt86 (keratin 86): implicated via orthology, IEA based on KRT86 (Hsa)
- Krt87 (keratin 87): implicated via orthology, IEA based on KRT86 (Hsa)

Identifier: DOID:0061145
Synonyms: MNLIX1
Parent terms: is a monilethrix
